Disease: Urinary Retention
Species: Homo sapiens
Database: Rat Genome Database disease ontology annotations
Description: Inability to empty the URINARY BLADDER with voiding (URINATION).
Identifier: DOID:9001809
Parent terms: is a Urination Disorders
Evidence codes: EXP inferred from experiment; IAGP association of genotype and phenotype; IEP expression pattern

Genes annotated directly (5):
- EDN1 (endothelin 1): EXP from CTD PMID:15371886
- MBP (myelin basic protein): IEP PMID:16680560
- MPO (myeloperoxidase): IAGP from ClinVar PMID:15108282
- PAPSS1 (3'-phosphoadenosine 5'-phosphosulfate synthase 1): IAGP from ClinVar
- ZFX (zinc finger protein X-linked): IAGP from ClinVar PMID:25741868
